# L-histidine transmembrane export from vacuole

Organism: Schizosaccharomyces pombe
Source: Gene Ontology annotations
Aspect: biological process
Evidence codes: IMP mutant phenotype

The directed movement of L-histidine out of the vacuole, across the vacuolar membrane.

Genes annotated directly (1):
- avt3 (vacuolar amino acid transmembrane transporter Avt3): involved in, IMP PMID:26083598

Identifier: GO:0089708
Parent terms: is a amino acid transmembrane export from vacuole; is a L-histidine transmembrane transport; is a L-histidine transport; is a basic amino acid transmembrane transport
